microRNA set: positive regulation of cell development
Species: Mus musculus
Database: miEAA, miRPathDB GO Biological process mature

microRNAs (4):
- mmu-miR-142a-5p
- mmu-miR-1948-3p
- mmu-miR-27a-5p
- mmu-miR-3078-5p
